microRNA set: Focal Segmental Glomerulosclerosis
Species: Homo sapiens
Database: miEAA, HMDD precursor

microRNAs (12):
hsa-mir-1225, hsa-mir-186, hsa-mir-1915, hsa-mir-193a, hsa-mir-29a, hsa-mir-30a, hsa-mir-30b, hsa-mir-342, hsa-mir-34b, hsa-mir-34c, hsa-mir-490, hsa-mir-663a
